Relations of Homo sapiens ECHDC2 in curated interaction databases, through Pathway Commons

ECHDC2 interacts with ALAS1 (IntAct/BioGRID) [PMID 28514442]; APP (BioGRID) [PMID 21832049]; AUH (BioGRID) [PMID 26186194, 28514442, 33961781]; CTU1 (IntAct/BioGRID) [PMID 26186194, 28514442, 33961781]; CYP24A1 (BioGRID) [PMID 33961781]; DBT (BioGRID) [PMID 33961781]; DNLZ (IntAct/BioGRID) [PMID 26186194, 28514442, 33961781]; HNRNPL (BioGRID) [PMID 28611215]; IBA57 (BioGRID) [PMID 26186194]; IVD (BioGRID) [PMID 33961781]; LSM8 (BioGRID) [PMID 21988832]; MAGEC1 (IntAct/BioGRID/HPRD) [PMID 17137291]; MMAB (IntAct/BioGRID) [PMID 28514442]; NDUFS6 (IntAct/BioGRID) [PMID 26186194, 28514442, 33961781]; SLIRP (IntAct/BioGRID) [PMID 26186194, 28514442, 33961781]; TOP3A (IntAct/BioGRID) [PMID 26186194, 28514442, 33961781]; UQCC1 (BioGRID) [PMID 26186194]; ZHX3 (BioGRID) [PMID 33961781].